Organism: Homo sapiens
Source: Enrichr library Orphanet Augmented 2021
Set type: genes associated with a disease
Resource: http://www.orphadata.org/

Genes (101):
DIXDC1, MFAP4, COL3A1, SGCD, RBMS3, SULF1, DKK3, PTPRG, PAPPA, PTPN21, IGFBP5, ANGPTL2, SSC5D, COL12A1, ADAMTS1, LUM, MAP1B, COL4A2, ISLR, LMOD1, FLNC, PDGFRA, THBS2, SNAI2, COL5A1,
COL4A1, MPDZ, FGF2, TEAD1, LIFR, RASSF8, ADGRL4, LOX, POSTN, FN1, SVEP1, FBN1, LAMA4, SRPX, COL16A1, ADAMTSL1, PCDH18, CRYAB, FRMD6, ADAMTS12, COL1A2, C1R, CALD1, STARD13, SLIT2,
COL14A1, DST, TIMP3, LAMB1, GLT8D2, LHFPL6, PRICKLE2, PRKG1, HMCN1, KIRREL1, MMP2, RHOJ, ANTXR1, THY1, COL6A3, ABCA8, COL6A1, PARVA, DAAM2, C1S, PHLDB1, DCN, COL1A1, FERMT2, NFATC4,
TMEM100, DDR2, FBXL7, NTM, TMEM47, PRRX1, CACNA2D1, CDH11, FAT4, PDZRN3, FAP, TNS2, BGN, FSTL1, LAMA2, COL5A2, EDNRA, CSPG4, FIBIN, C1QTNF5, HSPB6, ANK2, KANK2, CCDC80, PDGFRB,
LRCH2

Set: Spondyloepimetaphyseal dysplasia-short limb-abnormal calcification syndrome ORPHA:93358
